trochlear nerve formation
Sus scrofa, Gene Ontology annotations

The process that gives rise to the trochlear nerve. This process pertains to the initial formation of a structure from unspecified parts. The trochlear nerve is a motor nerve and is the only cranial nerve to exit the brain dorsally. The trochlear nerve innervates the superior oblique muscle.

Identifier: GO:0021642
Parent terms: is a cranial nerve formation; part of trochlear nerve morphogenesis
Aspect: biological process
Evidence codes: IEA electronic annotation

Genes annotated directly (1):
- PHOX2A (paired like homeobox 2A): involved in, IEA
